Organism: Homo sapiens
Source: ChEA3 tissue library, breast
Content: genes co-expressed with the factor in samples of this tissue

Co-expressed genes (300):
PDE4C, RASGRP3, CCDC27, CBFA2T2, DFFB, MTCO1P25, AC110926.4, SLC36A3, DRAXIN, ZBTB3, NLRP12, ARL11, FCRL2, RP11-492D6.3, GPR83, DMC1, ZNF554, LRRC74B, C2orf92, ZAN, SLC24A4, OR7D2, CIBAR1P2, FAM221B, FBXO36,
ASB18, CA5A, CHST6, CFAP221, ZNF766, IDO2, BNIP3P28, ZNF793, FCAR, ZNF283, DNAAF10, RP11-548K12.6, CSTL1, MTND2P12, KRT42P, TSPAN10, CASP16P, IZUMO1, MORN3, ZNF665, PGA5, LRTOMT, RNF125, ZNF556, ZNF843,
MAGEA10, RP5-859M6.1, PSPN, CA14, ZNF555, SEC14L6, FAM153B, BEST1, ZNF383, CCNB3P1, PPP5D1P, PRND, CTD-3088G3.8, RPL29P25, ZNF674, LRRC57, FAM135B, GEMIN6, TNRC18P2, MUC17, IFNLR1, RSPH10B2, CHRNA7, ZNF583, RP11-111M22.2,
AP4S1, PRAMEF15, ZNF835, SLC16A10, RPS6P20, PRR23C, NANOG, RILPL2, NMNAT1, NALCN, POU5F1P6, AC025335.1, DAPK2, OR8G1, MS4A10, SLC36A2, CNR2, ALG1L15P, FAAP24, ARHGAP42P5, ZBTB8B, CLNK, RP11-810H18.1, OR4A42P, CDH12,
ART4, BSND, ZNF713, C5AR2, FBXO43, AICDA, SPATA19, CRLF2, HYPK, ZMYND15, SCN3B, SLC5A5, PEAK3, PLCXD1, SSTR4, AC005281.1, EFCAB11, PIWIL3, LRRC2, VSIG1, GOLGA8EP, ZNF716, KRT74, AC016712.1, HMGB1P8,
RSPH10B, SAG, EXD1, TMEM17, TCEANC2, ZNF90P3, BMS1P8, MOBP, ZNF726, OR4A4P, RP11-339B9.1, TAS1R2, LRRTM4, GRAMD4P6, MIR9-1HG, AC008132.13, CTD-2521M24.4, RP11-2I17.1, C2orf81, AC013399.3, CCDC163, GPR82, TAF1L, ECM1P2, PHOX2B,
SLC25A34, PURA, DNAJC5G, RP11-444E17.6, SPATA31F2P, AC005086.2, TMEM235, KCNA7, ATP1A4, RP11-307A17.2, CTC-281F24.3, AC138035.3, RP1-34L19.1, ASIC2, DRD3, ZNF620, DDX25, AC104131.1, CTD-2547L16.3, CHST12, TCF23, POU2F3, PCDHGA6, ATP8B3, SIGLEC12,
RP11-231P20.2, WHAMM, DCDC1, RP13-198D9.4, RP11-153I24.5, DACT3, LY6L, PCDH11Y, OR10H1, CCDC150, ZNF345, ANKLE1, MSANTD1, ZBTB25, CCL16, METTL2B, ASPA, ANXA13, SLC4A9, RP11-548K12.7, AQP2, RP11-169L17.3, GNAT1, LRRC36, FMO9P,
OR2T27, TYW5, RPSAP66, DMRTB1, PKD1L2, GOLGA2P4, AC063976.7, AC111200.2, CTB-134H23.3, RP1-296G17.3, CCN6, LA16C-60H5.7, NYX, BCL2L14, TMEM236, PIF1, AC097523.1, FGF6, SLC27A5, ACTL7B, OR2P1P, ELMOD1, ACNATP, AC010886.2, PTCHD1,
ZNF321P, RP11-345P4.11, GAPDHP45, AC005176.2, SIGLEC8, IL17B, NPAP1P6, RP1-159M24.1, ATP4A, DGKB, RFTN2, MTFMT, ZNF850, RP11-15G8.1, SLC26A8, AC005336.5, CTD-2651B20.5, FGF22, FGFR3P1, SHC1P1, LRMDA, R3HDM4, FKBP11, SNX29P2, SPMAP1,
AC114814.2, CEACAM22P, DPEP3, ZIK1P1, RP11-820K3.3, OR7A18P, OR51S1, AC002523.1, LHFPL1, SMIM31, IGKV2D-18, CICP19, KRTAP5-5, RP11-646I6.3, SCAI, PNLIPRP1, CH507-236L23.5, OR6J1, RP11-20P5.2, LYRM4, HINFP, OR4G4P, KIR3DX1, GAPDHP23, IZUMO1R,
EBPL, POM121L10P, C10orf62, SPATA31C1, KRT8P19, U51561.1, AC068831.12, SFI1, MYL10, AC111200.7, RPSAP34, RP4-562J12.1, DUSP8P2, MTND2P17, CTD-2555K7.3, CLRN2, MRPS17P1, IMP3P1, AC062016.2, MRPS21P2, RP5-998G20.1, NICN1, DHODH, TAAR2, MISO1

Transcription factor: POU5F1 (POU class 5 homeobox 1)
